# adult thorax

Organism: Drosophila melanogaster
Source: Alliance of Genome Resources curated wild-type expression
Further genes annotated only to more specific terms: 427

Thorax of the adult.

Genes expressed here (117):
- ReepA (Receptor expression enhancing protein A): (adult stage, northern) PMID:25096240
- Octalpha2R (alpha2-adrenergic-like octopamine receptor): (adult stage, RT-PCR) PMID:28942992
- acs (arcus): (adult stage, northern) PMID:17443808
- Pal1 (Peptidyl-alpha-hydroxyglycine-alpha-amidating lyase 1): (adult stage, western) PMID:15198673
- CG7888 (uncharacterized protein): (adult stage, northern) PMID:17443808
- CG8785 (uncharacterized protein): (adult stage, northern) PMID:17443808
- Vha55 (Vacuolar H[+]-ATPase 55kD subunit): (adult stage, in situ reporter) PMID:8940044
- Csp (Cysteine string protein): (adult stage, immunohistochemistry) PMID:8310297
- Gga (Golgi-localized, gamma-adaptin ear containing, ARF binding protein): (adult stage, western) PMID:21923734
- AANATL2 (Arylalkylamine N-acetyltransferase-like 2): (adult stage, RT-PCR) PMID:24444601
- CG10561 (uncharacterized protein): (adult stage, dot blot) PMID:2874495
- Gat (GABA transporter): (adult stage, northern) PMID:17443808
- CG13793 (uncharacterized protein): (adult stage, northern) PMID:17443808
- CG3740 (uncharacterized protein): (adult stage, northern) PMID:24586779
- Ddc (Dopa decarboxylase): (adult stage, transcript expression) PMID:2874495
- NAAT1 (Nutrient Amino Acid Transporter 1): (adult stage, northern) PMID:17443808
- Fer1HCH (Ferritin 1 heavy chain homologue): (day 3 of adulthood, RT-PCR) PMID:20565922; (adult stage, RT-PCR) PMID:20565922
- DAT (Dopamine transporter): (adult stage, RT-PCR) PMID:11125028; (adult stage, northern) PMID:17443808
- GlyT (Glycine transporter): (adult stage, northern) PMID:17443808
- jar (jaguar): (adult stage, protein expression) PMID:1429838
- Task6 (TWIK-related acid-sensitive K[+] channel 6): (adult stage, northern) PMID:17074048
- CG32079 (uncharacterized protein): (adult stage, northern) PMID:17443808
- Psn (Presenilin): (adult stage, western) PMID:10662508
- Ppt1 (Palmitoyl-protein thioesterase 1): (adult stage, protein function) PMID:12909364; (adult stage, northern) PMID:12909364
- Ntl (Neurotransmitter transporter-like): (adult stage, northern) PMID:17443808
- CG1628 (uncharacterized protein): (adult stage, northern) PMID:17443808
- mri (mrityu): (adult stage, RT-PCR) PMID:17486548
- Cyt-c-p (Cytochrome c proximal): (adult stage, northern) PMID:2987802
- CG13796 (uncharacterized protein): (adult stage, northern) PMID:17443808
- mxt (mextli): (adult stage, western) PMID:23716590
- CG5535 (uncharacterized protein): (adult stage, northern) PMID:17443808
- Ggamma1 (G protein gamma subunit 1): (adult stage, RNA in situ) PMID:7958961
- Tm2 (Tropomyosin 2): (adult stage, northern) PMID:6098823
- CG15279 (uncharacterized protein): (adult stage, northern) PMID:17443808
- CG4476 (uncharacterized protein): (adult stage, northern) PMID:17443808
- CG13794 (uncharacterized protein): (adult stage, northern) PMID:17443808
- Cngl (Cyclic nucleotide-gated ion channel-like): (adult stage, RT-PCR) PMID:10886412
- kcc (kazachoc): (adult stage, northern) PMID:17443808; (adult stage, RT-PCR) PMID:12864912
- Obsc (Obscurin): (adult stage, western) PMID:22467859
- GlcAT-P (Glucuronyltransferase P): (adult stage, RT-PCR) PMID:29499182
- Vha14-1 (Vacuolar H[+] ATPase 14kD subunit 1): (adult stage, northern) PMID:8682310
- HisCl1 (Histamine-gated chloride channel subunit 1): (adult stage, RT-PCR) PMID:11753412
- Cyt-c-d (Cytochrome c distal): (adult stage, northern) PMID:2987802
- Acp1 (Adult cuticle protein 1): (adult stage, transcript expression) PMID:7875368
- Nazo (nazo): (adult stage, northern) PMID:24586779
- gb (genderblind): (adult stage, northern) PMID:17443808
- dsx (doublesex): (adult stage, in situ reporter) PMID:20305646
- CG4991 (uncharacterized protein): (adult stage, northern) PMID:17443808
- ort (ora transientless): (adult stage, RT-PCR) PMID:11753412
- blanks (blanks): (adult stage, RT-PCR) PMID:21912621
- mah (mahogany): (adult stage, northern) PMID:17443808
- Atpalpha (Na pump alpha subunit): (adult stage, northern) PMID:2540956
- br (broad): (adult stage, northern) PMID:9647692
- CG10413 (uncharacterized protein): (adult stage, RT-PCR) PMID:12864912
- sktl (skittles): (adult stage, RT-PCR) PMID:25633995
- per (period): (adult stage, in situ reporter) PMID:10842219
- geko (geko): (adult stage, RT-PCR) PMID:10992166
- aru (arouser): (adult stage, western) PMID:21658589
- Fer2LCH (Ferritin 2 light chain homologue): (day 3 of adulthood, RT-PCR) PMID:20565922; (adult stage, RT-PCR) PMID:20565922
- NKCC (sodium potassium chloride cotransporter): (adult stage, northern) PMID:17443808; (adult stage, RT-PCR) PMID:12864912
- norpA (no receptor potential A): (adult stage, northern) PMID:7540168; (adult stage, western) PMID:8340420
- sbm (sobremesa): (adult stage, northern) PMID:17443808
- CG13795 (uncharacterized protein): (adult stage, northern) PMID:17443808
- CG8850 (uncharacterized protein): (adult stage, northern) PMID:17443808
- CG16700 (uncharacterized protein): (adult stage, northern) PMID:17443808
- CG1607 (uncharacterized protein): (adult stage, northern) PMID:17443808
- mir-34 (mir-34 stem loop): (day 3 of adulthood, northern) PMID:22343898; (day 30 of adulthood, northern) PMID:22343898
- CYLD (Cylindromatosis): (adult stage, RT-PCR) PMID:17553907
- CG12773 (uncharacterized protein): (adult stage, RT-PCR) PMID:12864912; (adult stage, northern) PMID:17443808
- Lis-1 (Lissencephaly-1): (adult stage, northern) PMID:10737922
- Pebp1 (Phosphatidylethanolamine-binding protein 1): (adult stage, RT-PCR) PMID:19309003
- ple (pale): (adult stage, northern) PMID:7929381
- blot (bloated tubules): (adult stage, northern) PMID:17443808
- slif (slimfast): (adult stage, northern) PMID:17443808
- Vha16-1 (Vacuolar H[+] ATPase 16kD subunit 1): (adult stage, western) PMID:11206329
- Akh (Adipokinetic hormone): (adult stage, protein function) PMID:2117437
- Mhc (Myosin heavy chain): (adult stage, northern) PMID:2431291
- Task7 (TWIK-related acid-sensitive K[+] channel 7): (adult stage, northern) PMID:17074048
- nrv1 (nervana 1): (adult stage, nuclease protection assay) PMID:9648860; (adult stage, protein expression) PMID:9648860; 2 more
- Ncc69 (sodium chloride cotransporter 69): (adult stage, RT-PCR) PMID:12864912; (adult stage, northern) PMID:17443808
- SdhB (Succinate dehydrogenase, subunit B (iron-sulfur)): (adult stage, northern) PMID:7958999
- Prx2 (Peroxiredoxin 2): (day 1 of adulthood, western) PMID:11677042; (day 2 of adulthood, western) PMID:11677042
- CG13384 (uncharacterized protein): (adult stage, northern) PMID:17443808
- nrv3 (nervana 3): (adult stage, western) PMID:20336468
- nrv2 (nervana 2): (adult stage, protein expression) PMID:9648860; (adult stage, western) PMID:7540667; 1 more
- yuri (yuri gagarin): (adult stage, western) PMID:18477609
- Saf-B (Scaffold attachment factor B): (adult stage, RT-PCR) PMID:20422039
- tim (timeless): (adult stage, in situ reporter) PMID:10842219
- lncRNA:CRG (CASK regulatory gene): (adult stage, RT-PCR) PMID:23074190
- Prx3 (Peroxiredoxin 3): (day 2 of adulthood, western) PMID:11677042; (day 1 of adulthood, western) PMID:11677042
- N (Notch): (adult stage, western) PMID:11711879
- slpr (slipper): (adult stage, RT-PCR) PMID:12676357
- TyrR (Tyramine receptor): (adult stage, northern) PMID:16274665
- polyph (polyphemus): (adult stage, northern) PMID:17443808
- GC1 (Glutamate Carrier 1): (adult stage, RT-PCR) PMID:23850633
- CG1698 (uncharacterized protein): (adult stage, northern) PMID:17443808
- CG30394 (uncharacterized protein): (adult stage, northern) PMID:17443808
- ru (roughoid): (adult stage, RT-PCR) PMID:20523889
- stnB (stoned B): (adult stage, western) PMID:8844157
- mfrn (mitoferrin): (day 3 of adulthood, RT-PCR) PMID:20565922; (adult stage, RT-PCR) PMID:20565922
- PIP4K (Phosphatidylinositol 5-phosphate 4-kinase): (adult stage, RT-PCR) PMID:25633995
- Paf-AHalpha (Platelet-activating factor acetylhydrolase alpha): (adult stage, northern) PMID:10737922
- Fer3HCH (Ferritin 3 heavy chain homologue): (adult stage, RT-PCR) PMID:20565922; (day 3 of adulthood, RT-PCR) PMID:20565922
- CG17917 (uncharacterized protein): (adult stage, RT-PCR) PMID:19309003
- CG31904 (uncharacterized protein): (adult stage, northern) PMID:17443808
- Doa (Darkener of apricot): (adult stage, northern) PMID:7926721
- tmod (tropomodulin): (adult stage, western) PMID:11739412
- SerT (Serotonin transporter): (adult stage, northern) PMID:17443808
- CG7255 (uncharacterized protein): (adult stage, northern) PMID:17443808
- stnA (stoned A): (adult stage, western) PMID:8844157
- ninaD (neither inactivation nor afterpotential D): (adult stage, RT-PCR) PMID:17344064
- bdg (bedraggled): (adult stage, northern) PMID:17443808
- CG10804 (uncharacterized protein): (adult stage, northern) PMID:17443808
- sim (single-minded): (adult stage, RT-PCR) PMID:21945234
- path (pathetic): (adult stage, northern) PMID:17443808
- CG13743 (uncharacterized protein): (adult stage, northern) PMID:17443808
- Ctns (Cystinosin): (adult stage, northern) PMID:17443808

Identifier: FBbt:00003018
Parent terms: is a thorax; is a adult tagma; part of adult postcephalic region
Child terms with annotated genes: adult thoracic segment (441); adult thoracic sensillum (66); adult external thorax (355); adult somatic muscle of thorax (106)
